Organism: Homo sapiens
Source: ChEA3 tissue library, lymphatic
Content: genes co-expressed with the factor in samples of this tissue

Co-expressed genes (300):
RP11-704M14.2, FOXQ1, EPS8L3, ARL14, CYP2C9, SLC26A9, MAFK, MTND4P20, RASD1, HSF4, TCN1, GRB14, FBXL21P, CLDN9, ITPKA, CDH17, SLC7A2, NOL3, SDCBP2, DECR2, KNDC1, NAT2, INHA, SLC25A18, IGFALS,
CTD-2108O9.4, DIP2C-AS1, CYP2C8, UGT1A10, OAT, TM4SF4, ANO8, RP11-290P14.2, TMEM184A, UCN, MUC5AC, TFF1, S100P, ARSL, CREB3L1, GPT2, CALML6, IRX3, RP11-5A19.5, AKR7A3, AC112229.1, SLC12A7, ERLN, BDKRB1, LRRC26,
GHRHR, GNPTG, FST, SLC6A3, RP11-400G3.5, AKR7L, HSD17B3, DEFB1, DOK4, PRKACA, GARIN1A, GRAMD4, GCKR, ANKRD24, SMUG1P1, HSD17B2, NRBP2, FTH1P19, NOXA1, CDA, ABCC2, PIERCE1, MUC5B, KCNJ16, MUC13,
ASPHD1, DCDC2, HHATL, MATCAP1, AGT, CCNO, MATN4, SPIRE2, PAEP, KAAG1, PIGQ, SLC17A9, RP11-70K10.2, BTBD16, KRT7, DNAAF1, MOGAT1, CTB-96E2.2, CYP2C18, CPS1, MMP15, MTND4P19, SALL1, CYP2AB1P, CFAP144P1,
PRSS50, SOX21, NGEF, ADSS1, NME4, DRC4, AC007881.4, KIFC3, POU5F1, SHROOM1, VPS9D1, ABCC6, IDUA, LAD1, F10, CTD-3030D20.1, AKR1C2, SLC16A14, DRC8, POR, KYAT1, QTRT1, ATP1B1, MSRB1, HPN,
MOCOS, CAMSAP3, CA5A, ANGPTL4, UBALD1, ASGR2, OPN3, RAB40C, SHC2, INSL4, ABCC3, SNORC, PAK3, RP5-966M1.6, SDS, MT1P1, ATOH7, CA9, TGFBR3L, C10orf90, ONECUT3, MCRIP2, TMEM150A, OR10J6P, WFIKKN1,
ANKRD53, ECI1, FAM20C, ATP5F1D, CEBPB, ACSS3, DACT2, DPM3, LYPD1, TMEM151A, NPAS2, DNER, ACTMAP, CRYBB2, ZNF703, MROH6, CDHR2, CATSPERB, EME2, GK, STPG3, CRACR2B, CHRD, SERINC2, MST1,
SERHL2, COMTD1, APOE, A1CF, FGB, NPY6RP, ABCC6P1, PAM16, ITIH4, RIDA, ADAMTS10, ENTPD8, TPSP2, SCX, MICALL2, FOXA2, VXN, ASL, TRIM15, RP3-431P23.2, FGA, TMEM161A, PCK1, GS1-21A4.2, RP11-1223D19.6,
HAL, SMOC1, CYP4F12, CHST8, AC145212.2, FNDC4, PAH, RTL8A, MST1L, HHIPL2, CACNA1H, GATA4, SLC33A2, CLDN1, PNKD, TAFA5, GUCA2B, F5, ZDHHC11, RP11-456N14.6, GREM2, FAM170A, RP13-347D8.1, TNFRSF12A, UGT2A3,
TJP3, ZNF579, PRLH, HNF1A, GLI4, RAB17, PRR22, SLC67A1, USH1C, NAGS, DIO2, ASGR1, ANTKMT, MGST1, APCS, PAIP2B, CITED4, EPS8L2, KLHL29, PPP1R16A, C2orf72, TMEM208, UGT1A8, REEP6, SLC13A5,
SLC25A1, CPLX2, FA2H, PILRB, RP11-321C24.4, RAP2CP1, ABHD8, KRTCAP2, TGM3, AFMID, PPARGC1A, VSIG1, HGD, IFT43, MYH14, SLC25A23, UNC5D, METRN, IER5L, ELFN1, MTMR9LP, FCHO1, SLC6A13, H6PD, DHX34,
ARG1, RP11-736N17.9, GTPBP3, TST, TEKT4P2, TACC2, MLXIPL, NPIPA7, RP13-644M16.3, GARIN1B, ACADVL, ASPG, NAPRT, VTN, ENOSF1, APOB, ESRP2, GCH1, AC018641.7, BCL3, HPD, LCAT, PCSK4, KIFC2, CLUH

Transcription factor: MYRF (myelin regulatory factor)
